# mir-193

Organism: Mus musculus
Source: miEAA, miRBase Family precursor

microRNAs (2):
mmu-mir-193a, mmu-mir-193b
